# cytoplasmic vesicle

Organism: Xenopus tropicalis
Source: Gene Ontology annotations
Aspect: cellular component
Further genes annotated only to more specific terms: 875
Evidence codes: IBA biological aspect of ancestor; IEA electronic annotation; ISS sequence or structural similarity

A vesicle found in the cytoplasm of a cell.

Genes annotated directly (9):
- jmy (junction mediating and regulatory protein, p53 cofactor): located in, ISS; IEA
- n4bp3 (NEDD4 binding protein 3): located in, IEA | is active in, IBA
- slc30a7 (solute carrier family 30 (zinc transporter), member 7): located in, IEA | is active in, IBA
- dvl2 (dishevelled segment polarity protein 2): located in, ISS; IEA
- marchf2 (membrane associated ring-CH-type finger 2): located in, ISS
- pi4k2a (phosphatidylinositol 4-kinase type 2 alpha): located in, ISS; IEA
- snx33 (sorting nexin 33): located in, ISS | is active in, IBA
- agfg1 (ArfGAP with FG repeats 1): located in, IEA | is active in, IBA
- pgap3 (post-GPI attachment to proteins 3): located in, ISS

Genes annotated directly: located in, IEA (79):
acsbg1, anxa13, ap1b1, ap2b1, arcn1, arhgef2, arrb1, atm, bloc1s6, clvs2, cope, fchsd1, fgfr1, fgfr2, fnbp1, fnbp1l, gad2, grp, hcrt, htr2a, ist1, jmjd7-pla2g4b, kcnk1, kcnk6, kcnk7,
kcnq1, kif16b, lnpep, LOC100486242, LOC100486361, LOC100492641, LOC100492908, mapk8ip3, myo1c, myoc, neu1, oprl1, optn, pdgfrb, pla2g4a, pla2g4d, pla2g4f, plekhf2, ptpn23, rab11a, rab11b, rab11b.2, rab11fip4, rab23, rab44,
rab5a, rab5b, rab5c, rabep1, sec31a, sgk3, sgsm1, sgsm2, sigmar1, snapin, socs1, stx12, sytl2, tbc1d12, tbc1d14, tbc1d2b, tbc1d7, tepsin, tmem35a, traf7, usp6nl, usp6nl2, uvrag, vamp7, vipas39,
vps11, vps45, wdr11, XB5993342

Genes annotated directly: is active in, IBA (47):
aga, amot, amotl1, amotl2, cav1, cav2, cd164, dennd4a, dennd4b, dennd4c, dysf, fam91a1, flot1, flot2, gal.2, hap1, hps4, htt, hyal1, hyal2, hyal4, KIAA0319, KIAA0319L, LOC100490322, LOC116407834,
LOC116408406, marveld2, mlc1, numb, ocel1, ocln, pld1, pld2, rac2, rac3, rhobtb1, rhobtb2, rhog, rhog2, rnf157, rusc2, slc30a5, snx18, snx9, stxbp4, trak1, trak2

Identifier: GO:0031410
Parent terms: is a intracellular vesicle; part of cytoplasm
Child terms with annotated genes: GARP complex (4); endosome (527); Golgi-associated vesicle (48); transport vesicle (197); coated vesicle (145); endocytic vesicle (73); cytoplasmic vesicle membrane (542); chitosome (14); pigment granule (38); cytoplasmic vesicle lumen (6); secretory vesicle (219)
